# U343

Organism: Homo sapiens
Source: Harmonizome dataset CCLE Cell Line Gene Expression Profiles
Set type: cell line
Association: gene-cell line associations by differential expression of gene across cell lines
Measurement: gene expression by microarray

Human glioma cell line. (BRENDA Tissue and Enzyme Source Ontology, BTO_0003218)

High expression (573):
SH3BP2 DIO2 MXD4 PTN TMED1 LLGL1 TIMP4 FASTK SEPTIN4 SHANK1 PRKY TMEM8B PART1 ZP1 VRTN TCEA2 TMEM190 PCDHB7 PPFIA4 TNFSF12 ARF5 MIR210HG ENDOV ZNF469 PIGG
METRN MIRLET7BHG CHPF2 DHRS12 GNA12 LOC400940 FHIP2B SCAND2P DRD4 ROM1 NLGN4Y IFITM10 COL7A1 MN1 GNAT1 CAMKK1 LOC100133039 SNAI1 TSR3 COL1A2 NUDT18 DDX3Y TRARG1 NFIX MPG
SLC22A6 CTBP1 P3H1 GDF2 FAM20C MGAT5B FRMD7 CFAP96 PNPLA5 HGFAC SAMTOR FHOD1 LIMK1 SEM1 FBXL9P BPIFA3 P4HA1 GAL3ST2 BNIP3L B4GALT2 NR2F1 CELA2B DLG4 EVI5L GYS1
EVX1 ZRANB2-AS1 TMEM175 TNIP2 ASPDH ATG9A IGHV3-7 SLC4A3 GJC2 SPPL2C ANKS3 SPG21 TSPAN16 TMED3 CNPY4 MAFB MRPL28 SPEG SPTBN4 SENP3 RAP2C MARCHF8 CFAP410 BAZ1B C5orf46
CELA3B ANKRD11 LAMTOR4 C8orf58 DYNC2I1 CRYGA GRIN2A CYP2A7 MAP7D1 DNAAF8 POFUT2 KCNG2 PHYHIP IER5L PPIC KRT3 CCDC107 PLPPR2 NEO1 LOC100506446 PCDHGA10 BMP10 FLYWCH2 UBFD1 OR7C2
SOBP SRRM3 TPST1 D2HGDH IL25 TBC1D29P SCUBE1 IL34 SSC5D TMEM129 MMP21 VKORC1 DCLK2 CTDNEP1 FZD8 SIX5 CACFD1 NACC2 LRRC3 TRAPPC5 CSNK1G2 NAGLU PDLIM2 PPY2P PSKH1
HOTAIRM1 ADAM12 DOK5 TMEM120A CHLSN IGHV4-34 SCAND1 MBLAC1 STX10 HIBADH GIGYF1 ANKRD24 PDCD1 RASL11A CCDC197 YIPF2 SYNPO BEGAIN COL5A1 PRSS37 TMEM248 RETREG2 SLC12A9 LOC145694 KCTD17
LMAN2 MRFAP1L1 PRSS53 MFSD6L GAS2L2 COL6A3 THRAP3 PLPP4 COL20A1 CLN5 SLC35E1 TBX4 SEC13 MYL5 ZAN GNPTG TNS2 SPAG4 PIAS4 PSD3 SAMD11 SCAP OR7C1 ARMC9 ZNF395
NIM1K IQCF6 CRYBB2 GPR162 ZNF212 CACNA1C B3GNT9 GRM4 GPSM1 TTYH3 TMEM106B COL16A1 CUL9 SPATA3 MRGPRG-AS1 LY6G6F WDR13 SMO ALX4 LINC00685 FBP2 INTS1 KCNK16 YKT6 CARMN
NAGPA CACNA1I SLC6A7 PDGFRB SLC26A1 LIM2 ARHGEF37 YIF1A VPS9D1 ATRX SLC39A7 BRK1 TCEAL8 IFT20 GCC1 TBC1D9B CELA1 GPR173 SPACA4 ZDHHC1 BRI3 AQP2 CCDC136 ASMTL-AS1 STT3A
PLEKHA4 REST CYB5D2 CRYGC NR5A1 CA9 PCYT1B SPACA6 LZTS1 PKD1L1-AS1 TCF25 DDX41 SPRN FERD3L SEC22B RNF216 ARRDC1-AS1 C3orf18 RHOT2 SLC26A6 NACC1 USP9Y ANKZF1 B9D2 LINC01561
PCDHGA9 ST6GALNAC6 ADAMTS13 GPR135 PGK1 DRC5 FAM50A NLGN2 OST4 REX1BD TTTY15 ZNHIT1 TMEM239 LOC100505870 PIGS LINC00851 ALKBH5 PARP3 KCNK7 CCDC9 IL17B RAB11FIP3 PDAP1 STMP1 CC2D1B
TXNDC15 GLTPD2 COPG1 PKD2L1 KDELR2 ZNF503 NMRK2 COLEC12 TREX2 IDI2 PLXDC1 TEX264 C7 IGSF1 FAM114A1 BCAN UBE4A LOC388692 OR5L2 RRAGC CCNJL DOCK7 RGSL1 DRC4 DZIP1L
NAGK PCDHA10 ZHX3 SNPH LOC100507351 ACBD3 VPS39 TMEM151A PLA2G2E ARFGAP1 ARPC1A IGFALS AVPR1B IDUA C1orf122 APC2 DEPP1 AP5Z1 POLR2J TEX44 TDO2 PEX6 LOC100288152 ARHGAP35 HTR7
MSANTD1 TENT4A SEMA5A LMLN SLC4A9 HRH3 KRT83 ACOX3 LOC100505942 FAM89B MAGED2 CD276 ARSK HLCS RRAGA FAP HDHD5-AS1 PXDN STUB1 HDAC5 AMPD2 ADD1 FLJ32154 PDE5A TBC1D17
PKD1 SDF2 ARSD XKRX POFUT4 NXNL1 CMBL PCDHB18P KIFC3 CCDC149 LINC00474 LHB THY1 CCNP FBXO32 HOXC8 SLC22A7 KCNMA1 MPV17 CXCL12 PNCK ZNF76 STEAP3 VPS26B UAP1L1
MGC34800 KDM4C SPRYD3 CYP11B2 AVP SPARC HBP1 PITX3 MYBPC3 UGGT2 GALNT9 CBR1 MAGED1 SSTR5 CIC ATP6V1F PFKFB4 SLC22A23 MRC2 HMCN2 SLC35E2A IGLV1-40 CHST14 BAHCC1 TSSK6
TRIM54 B4GALT7 NPFFR1 PIGQ BRD9 SULF2 KIAA1614 CYP4F22 CCKAR MEGF8 BCAR1 FAM13C TEX22 CYMP CYP17A1 COL5A2 PCDH11X RBP3 KCTD11 ARMCX3 LOC100128653 LRFN3 MIDN GPR146 CIITA
NDP NPR2 PCDHB17P DMAP1 CYB561D2 TUB TSSK1B ARMC5 GATA1 IGHV4-31 SGCA P3H3 KCTD7 PSKH2 LOC100505978 FAM99B SLC34A1 SDHAF2 ASB10 NHERF2 ANKIB1 MYL10 GALNT10 LINC00545 GOLGA2
H4C13 NOS2 P2RY6 LMNTD2 PCGF3 MAN2B2 PRLH LOC285095 SH3GL1P2 AK4 TSPAN10 SLC9D1 TPI1 CLCNKB PICK1 TLCD3A PDZRN3 PCYOX1 CDK9 TRADD HIC1 TMUB1 FKBP10 SSPOP RHD
TMEM45A RTF2 LSMEM1 PLD2 IFT38 RBM43 MIR9-2HG TRIM62 LOC642852 HTT GPR78 LOC401320 CD99 VEGFB MAP1LC3A MIR100HG MARCO RBM4B OBSL1 HMGXB3 PSD CES1P1 UBA7 SLC27A1 CHRNG
OR52D1 TSPAN17 ZDHHC4 WNT8A CTRB2 CEND1 HPS1 SHISA4 CLEC4G ARSF ORAI2 LAMA4 RAB22A IQSEC3 FBXL19-AS1 CDH15 SLC61A1 IQCE MORN2 SCD XCR1 TWF2 KHDC3L TTC3 MIR22HG
LBX1 BGN EVC DES ARHGEF17 ARPC4 ZBTB4 GLG1 DOCK1 ZNF767P MRPS34 ZNF862 SEMA6B PDIA3 UPRT PCOLCE POU5F1P4 MAN1B1 BABAM1 RNF215 PLK5 SPATC1 ZSWIM8

Low expression (613):
UBIAD1, STAMBP, AASDHPPT, NPAT, DLAT, LOC100506351, PEX14, ZFP2, TUBE1, POLR1B, AOC2, AUNIP, ACTR6, KANSL2, ZW10, LRRC57, SEMA4G, SDHD, DDX10, C6orf136, PIH1D2, RNF214, ZNF641, GART, USP28,
AFG2A, SELENOI, ABCE1, CYYR1, PLCL1, RAB3C, ATE1, SLITRK1, EZR, WBP11, ANAPC7, GPN3, AGO2, IL18RAP, PUS1, ENTPD5, ZNF460, NOPCHAP1, ATL2, ARL9, ANAPC10, NUP37, OR8G1, NAF1, SARNP,
METAP1, TTLL4, CHRAC1, CRISP1, TIMM9, ZPR1, LZIC, PRMT5, APCDD1, GABRG1, ENO1-AS1, PPP2R1B, RAB3IL1, RNGTT, DFFA, TIMM8B, LINC00486, ZNF473, NUP54, TMEM201, STON2, MTHFD1, LOC100128554, PPP1CC, SLC4A4,
NUDCD1, LSM6, CYP3A5, FCRLA, CCDC71L, WDR43, MRPL42, SLCO5A1, LATS1, SIK3, FDX1, LINC01148, ARL5B, GAR1, PLK1, VRK2, MASTL, POC1B, RAET1E, DEFB126, TECTA, CDKN2C, TTI1, TUFM, LOC100506122,
NDUFA12, NEFM, QRSL1, MTMR7, SETD3, RRN3, LOC100652931, CHAC2, MTFR2, OGN, TAF1L, NEMP1, OR1D2, RHNO1, PPCDC, ARHGEF5, RASGEF1A, NR2C1, KRABD1-AS1, HROB, PRIM1, SLC25A19, KDM1B, LMO3, ZUP1,
CEACAM3, MIA2, PRMT9, BUD13, NYNRIN, NUP50, MTMR1, ANGPT2, CENPS, VEZT, KICS2, MFN2, OVGP1, MYOC, TRAPPC13, NOP58, PARPBP, FIZ1, NEDD1, GFM2, NDC1, MAS1, SPSB2, ETNK1, PAK4,
LOC286178, ZFAND4, PLK4, YDJC, QNG1, RNF138, FRG2C, GSTCD, WDHD1, LIN52, HTR3B, LOC400620, SNX27, LOC100505797, TRIM28, TCF24, DGCR11, LRR1, SLC7A13, ERVMER34-1, PPHLN1, GPRASP1, SF3B4, RPA2, VPS4B,
NKAPD1, NIPSNAP3B, MYEOV, LIPT1, MIR4500HG, ADH1A, L2HGDH, PLA2R1, OTUD6B, PRKAB1, MYO16, ARK2C, STRN4, ATP1A4, RTTN, CCR5, PIP5K1B, LIMK2, LHFPL3, SNHG5, MAPKAPK5, TAF3, CLECL1, LOC100507250, NETO1,
ALKBH1, TRIM78P, FOLR2, DICER1, SCN3B, UBAC2-AS1, MARS1, PCSK7, SPAG5-AS1, ZNF317, KBTBD3, ALG10, ZNF600, NAA15, CWF19L2, RAD21-AS1, BLM, LOC100506834, ALG9, KNTC1, GPATCH2L, MTO1, CWC22, FCF1, IDI2-AS1,
WDR89, TOP6BL, UGT2B4, THTPA, TMPO, LOC100507389, HSD17B8, CEP120, ISG20L2, PSMC3IP, PDSS1, ATM, DARS2, EXOSC10, LOC643201, FDXACB1, AGTR1, WDR75, RNF207, KASH5, R3HDM2, BCL7A, ZNF385A, ZCCHC8, ATP9B,
PPP2R2D, TASOR2, PLAGL2, KRT38, ZNF311, SLC35D4, RSL24D1, UQCC1, KRAS, PIK3CD-AS1, FAM30A, ITIH2, ZNF529, PTPN2, ARRB2, IL4, HSDL2, TTK, SNRNP35, AMD1, RPL36, USP45, SUGT1P1, PUSL1, MRPL1,
DDIAS, LRRC72, PRR15, CNNM3, CUL5, ARMCX5, METTL1, RAD21, SLC34A2, ZNF572, GMNC, DRP2, CCT2, KCNK17, TMEM168, MRTO4, FAM120AOS, SUV39H2, IL12A, MRPS18C, DCLRE1C, PHIP, PNPT1, MIPOL1, REXO1,
POGK, BUB1, RPS27A, LIN28A, LOC442028, PLEK2, ASB12, NPY6RP, C12orf60, LETM2, MERTK, RNF41, KIAA1210, LRRK1, LOC145845, TAC3, SAA3P, VRK1, RHPN1-AS1, ASCC3, TYW5, GEMIN2, ORC3, C19orf48P, LOC286149,
NUP107, NARS2, CFAP68, ZNF544, RGS22, CNBP, SBSPON, ALKBH2, USP15, MAP10, SPTAN1, PMAIP1, BTF3L4, BROX, OR7D2, RAD18, STARD6, IL20RA, ATXN2, PPA1, RAD9A, SCML2, CNOT1, ASXL2, OR6W1P,
SRPK1, RASSF3, PTPN11, LINC00330, SLC9B1, HEATR1, CEP83, SLC46A1, KLHL8, PLAAT2, ZSCAN23, FARSB, SLC29A2, ENOPH1, KCTD13, RPL5, CCNT1, PPP1R36, TCHH, SGO1, PMCHL1, FAM135A, ATF7IP, FBXO27, GTF3C4,
MAGOH, XRRA1, ZNF300P1, NAA25, AP1AR, CKS2, ADAM18, TMEM143, YEATS4, ATP6V0A2, FAM209A, KCNV2, TCHP, AHCTF1, PA2G4, SPRING1, RLIG1, UBR7, CCL28, METAP2, MIS18BP1, FANCM, NSUN5, G6PC1, LLPH,
DENND1B, RHBDD1, ZNF236, SLC25A33, THAP6, TMEM170A, PRKG2, EGFL6, STAG3, DEPDC4, MYF5, MIS18A, MRPL38, GALC, CERS3, SEMA4D, ZC3H13, LINC00471, N4BP2L2-IT2, GPR82, COX7A2, GRHL3, EME1, DIRAS2, UBE4B,
HELQ, CCNK, RAB39A, KRTAP9-9, SIRPB1, QRFPR, GPATCH11, MC4R, OTUD4, RAD51D, LOC401324, MRPL48, DPH7, OLA1, CDT1, SLC25A17, TPX2, KLHL28, ACP3, PNP, PRMT3, PDCD2, HASPIN, PPIL1, MRS2,
ZDHHC11, FLJ32790, MCM9, RPP38, ZNF382, NIPAL4, IRF2BP1, OR2B6, TRMT5, TRMT1, MAPK1, ME2, RASD1, GFM1, IQCB1, MAD2L1, PLS1, CCDC59, PTPRT, CATSPERE, LOC152225, ECT2, EIF5B, RASA2, LIN54,
SPRTN, PSEN1, RAD51AP1, CCNA2, ZNF687, DNAJC11, ZGRF1, MPHOSPH9, TIMELESS, OSBPL9, YTHDF3, CHCHD10, CLXN, ORC6, IL9, LOC100506882, LARP4, LOC644135, GXYLT1, DRG1, CCNB1IP1, PRR15L, RCHY1, NEURL2, MYH10,
CXCR4, TIGD3, B3GALNT2, SPRR1B, ZNF568, DNAL1, SDR39U1, VPS33A, GLB1L3, ZFP69, NOC3L, RTN4IP1, NACA, POGLUT3, YWHAE, LOC100507462, PLA2G3, HINT3, RAB11FIP1, PARP2, RACGAP1, RPS6KA5, NCOA2, ALG12, SYCP3,
BANF1, TNFRSF11A, DCLRE1B, NAA50, PTBP3, DDX55, ZRANB3, CES3, NECAP1, NUP43, RFC5, FLJ35816, C1D, GPR171, TENT5D, NHLRC2, GRPEL2, PLXNC1, PACC1, EXO1, TBX19, SAMD1, PPM1B, FLJ32955, KRT6B,
SLC8A2, MYH3, TBCCD1, REPS1, KLHL26, DDX11, AAAS, ARID1A, LOC100506125, UCK2, NOP16, ZNF391, SLC5A12, RAD51B, LRP5L, PTER, FIGNL1, C22orf39, PAPOLA, TTC13, POFUT3, SLCO1A2, POLE2, CD69, ATP6V0D2,
ST7L, PSG2, CDV3, SASS6, NOL11, TRIM36, MYRFL, MARS2, TOP2A, STRN3, RSKR, GLT1D1, POLQ, PCDHA2, USP5, WTAP, FBXO28, TBX22, CSNK2A2, NUF2, POLR3B, WDR12, KLHL12, ASPA, STK38,
SNHG15, TMTC2, CEP72, COL2A1, ARHGAP19-SLIT1, LINC00485, SNAPC5, DNM1L, NFX1, ANKRD26P3, FGD4, MORC2-AS1, CDC42
